regulation of synaptic transmission, glutamatergic (GO:0051966)
Danio rerio, FishEnrichr library GO Biological Process 2018

Set type: genes annotated to a Gene Ontology biological process

Genes (37):
- drd4-rs (dopamine receptor D4 related sequence)
- cacng5a (calcium voltage-gated channel auxiliary subunit gamma 5a)
- grm4 (glutamate metabotropic receptor 4)
- cdh2 (cadherin 2, type 1, N-cadherin (neuronal))
- cacng5b (calcium voltage-gated channel auxiliary subunit gamma 5b)
- grm5a (glutamate metabotropic receptor 5a)
- si:ch1073-450f2
- grm1b (glutamate metabotropic receptor 1b)
- drd4a (dopamine receptor D4a)
- grm5b (glutamate metabotropic receptor 5b)
- grm2a (glutamate metabotropic receptor 2a)
- grm6a (glutamate metabotropic receptor 6a)
- cacng8a (calcium voltage-gated channel auxiliary subunit gamma 8a)
- drd3 (dopamine receptor D3)
- cacng4b (calcium voltage-gated channel auxiliary subunit gamma 4b)
- grm6b (glutamate metabotropic receptor 6b)
- grm1a (glutamate metabotropic receptor 1a)
- cacng8b (calcium voltage-gated channel auxiliary subunit gamma 8b)
- grm3 (glutamate metabotropic receptor 3)
- nptx2a (neuronal pentraxin 2a)
- cacng4a (calcium voltage-gated channel auxiliary subunit gamma 4a)
- shank2b (SH3 and multiple ankyrin repeat domains 2b)
- cacng3b (calcium voltage-gated channel auxiliary subunit gamma 3b)
- grm8a (glutamate metabotropic receptor 8a)
- shank1 (SH3 and multiple ankyrin repeat domains 1)
- shank3b (SH3 and multiple ankyrin repeat domains 3b)
- cacng2b (calcium voltage-gated channel auxiliary subunit gamma 2b)
- grm8b (glutamate metabotropic receptor 8b)
- cacng7a (calcium voltage-gated channel auxiliary subunit gamma 7a)
- cacng2a (calcium voltage-gated channel auxiliary subunit gamma 2a)
- shank3a (SH3 and multiple ankyrin repeat domains 3a)
- grm2b (glutamate metabotropic receptor 2b)
- ophn1 (oligophrenin 1)
- adcyap1a (adenylate cyclase activating polypeptide 1a)
- cacng3a (calcium voltage-gated channel auxiliary subunit gamma 3a)
- adcyap1b (adenylate cyclase activating polypeptide 1b)
- cacng7b (calcium voltage-gated channel auxiliary subunit gamma 7b)
